Organism: Homo sapiens
Source: miEAA, GO Annotations indirect mature

microRNAs (96):
hsa-miR-5002-5p, hsa-miR-1207-5p, hsa-miR-8063, hsa-miR-8060, hsa-miR-4795-5p, hsa-miR-4760-5p, hsa-miR-5584-5p, hsa-miR-4726-3p, hsa-miR-6807-5p, hsa-miR-1277-5p, hsa-miR-6886-5p, hsa-miR-4732-5p, hsa-miR-3689a-3p, hsa-miR-30c-2-3p, hsa-miR-6764-5p, hsa-miR-484, hsa-miR-4666b, hsa-miR-7150, hsa-miR-665, hsa-miR-5701, hsa-miR-5681a, hsa-miR-4763-3p, hsa-miR-6731-5p, hsa-miR-6840-3p, hsa-miR-7515,
hsa-miR-766-5p, hsa-miR-5196-5p, hsa-miR-7977, hsa-miR-4736, hsa-miR-3190-5p, hsa-miR-5011-3p, hsa-miR-3154, hsa-miR-30b-3p, hsa-miR-4435, hsa-miR-4434, hsa-miR-3674, hsa-miR-29b-2-5p, hsa-miR-6076, hsa-miR-376a-5p, hsa-miR-1253, hsa-miR-651-3p, hsa-miR-8085, hsa-miR-3153, hsa-miR-3148, hsa-miR-3122, hsa-miR-4698, hsa-miR-656-3p, hsa-miR-193a-3p, hsa-miR-6513-5p, hsa-miR-3680-3p,
hsa-miR-659-3p, hsa-miR-4768-3p, hsa-miR-4266, hsa-miR-4773, hsa-miR-609, hsa-miR-9500, hsa-miR-4516, hsa-miR-1233-3p, hsa-miR-4738-5p, hsa-miR-5703, hsa-miR-30c-1-3p, hsa-miR-3913-5p, hsa-miR-4641, hsa-miR-193b-3p, hsa-miR-450a-1-3p, hsa-miR-1273h-5p, hsa-miR-8061, hsa-let-7b-5p, hsa-miR-96-5p, hsa-miR-1225-3p, hsa-miR-615-3p, hsa-miR-1915-3p, hsa-miR-6733-5p, hsa-miR-2278, hsa-miR-4779,
hsa-miR-3689b-3p, hsa-miR-4531, hsa-miR-6779-5p, hsa-miR-6797-3p, hsa-miR-3202, hsa-miR-125a-3p, hsa-miR-4695-5p, hsa-miR-3689c, hsa-miR-6134, hsa-miR-3665, hsa-miR-6788-5p, hsa-miR-4722-5p, hsa-miR-6739-5p, hsa-miR-6878-5p, hsa-miR-6770-5p, hsa-miR-4747-5p, hsa-miR-92a-3p, hsa-miR-607, hsa-miR-6832-5p, hsa-miR-6780a-5p, hsa-miR-887-5p

microRNA set: mRNA N6-methyladenosine dioxygenase activity (GO:1990931)
